Organism: Gallus gallus
Source: Gene Ontology annotations
Aspect: molecular function
Evidence codes: IBA biological aspect of ancestor; IEA electronic annotation

Genes annotated directly (2):
- FNTA (farnesyltransferase, CAAX box, alpha): contributes to, IBA | enables, IEA
- PGGT1B: contributes to, IBA; IEA | enables, IEA

GO term: CAAX-protein geranylgeranyltransferase activity
Catalysis of the reaction: geranylgeranyl diphosphate + protein-cysteine = S-geranylgeranyl-protein + diphosphate. This reaction is the formation of a thioether linkage between the C-1 atom of the geranylgeranyl group and a cysteine residue fourth from the C-terminus of the protein. The protein substrates have the C-terminal sequence CA1A2X, where the terminal residue, X, is preferably leucine and A2 should not be aromatic. Known substrates include most g-subunits of heterotrimeric G proteins and Ras-related GTPases such as members of the Ras and Rac/Rho families.
Identifier: GO:0004662
Synonyms: geranylgeranyl-diphosphate:protein-cysteine geranyltransferase activity; geranylgeranyltransferase type I activity; GGTase-I activity; GGTaseI activity
Parent terms: is a protein geranylgeranyltransferase activity
